Phenotype: cytoplasmic dynamics defective early emb
Species: Caenorhabditis elegans
Database: WormBase phenotype annotations
Description: Cytoplasmic movements are atypical.
Identifier: WBPhenotype:0001079
Parent terms: is a cytoplasmic streaming defective; is a cytoplasmic appearance defective early emb
Child terms with annotated genes: excessive blebbing early emb (61)

Genes whose perturbation gives this phenotype (5):
- cdc-25.1 (M-phase inducer phosphatase cdc-25.1): (RNAi) WBPaper00003402
- emb-8 (NADPH--cytochrome P450 reductase): (RNAi) WBPaper00024324
- K06A5.2 (DUF389 domain membrane protein): (RNAi) WBPaper00003402
- pbs-2 (Proteasome subunit beta): (RNAi) WBPaper00004811
- sep-1 (Separin homolog sep-1): (RNAi) WBPaper00005095

Further genes annotated to more specific terms (61):
air-1, aspm-1, atad-3, cdl-1, cin-4, cpsf-2, ctr-9, cyb-3, ddx-23, dli-1, dut-1, eftu-2, F33D11.10, ify-1, ima-2, K07C11.11, klp-18, knl-3, lig-1, lin-5, lrr-1, mbk-2, mcm-5, mcm-6, mei-1,
mel-28, ndc-80, npl-4.1, npl-4.2, npp-9, pcn-1, pid-3, pod-1, pold-1, pri-1, pri-2, puf-3, rfc-1, rfc-3, rfc-4, rga-3, rnr-1, rnr-2, rpa-1, rpb-11, rpn-3, rpn-9, rsa-1, sds-22, skr-1,
skr-2, spd-2, spd-5, T04A8.7, T10B5.3, T24C4.5, taf-5, tbg-1, top-2, vrk-1, ZK1127.5
